microRNA set: interneuron migration from the subpallium to the cortex (GO:0021830)
Species: Homo sapiens
Database: miEAA, GO Annotations indirect mature

microRNAs (43):
- hsa-miR-106b-5p
- hsa-miR-1206
- hsa-miR-1266-3p
- hsa-miR-1277-5p
- hsa-miR-132-3p
- hsa-miR-3149
- hsa-miR-4502
- hsa-miR-5000-5p
- hsa-miR-548a-5p
- hsa-miR-548ab
- hsa-miR-548ad-5p
- hsa-miR-548ae-5p
- hsa-miR-548ak
- hsa-miR-548am-5p
- hsa-miR-548ao-5p
- hsa-miR-548ap-5p
- hsa-miR-548aq-5p
- hsa-miR-548ar-5p
- hsa-miR-548as-5p
- hsa-miR-548au-5p
- hsa-miR-548av-5p
- hsa-miR-548ax
- hsa-miR-548ay-5p
- hsa-miR-548b-5p
- hsa-miR-548bb-5p
- hsa-miR-548c-5p
- hsa-miR-548d-5p
- hsa-miR-548h-5p
- hsa-miR-548i
- hsa-miR-548j-5p
- hsa-miR-548k
- hsa-miR-548o-5p
- hsa-miR-548w
- hsa-miR-548y
- hsa-miR-5585-5p
- hsa-miR-559
- hsa-miR-568
- hsa-miR-5692a
- hsa-miR-6516-3p
- hsa-miR-7849-3p
- hsa-miR-8054
- hsa-miR-8068
- hsa-miR-944
